# hydroxyacylglutathione hydrolase activity

Organism: Candida tropicalis MYA-3404
Source: Gene Ontology annotations
Aspect: molecular function
Evidence codes: IEA electronic annotation

Catalysis of the reaction: an S-(2-hydroxyacyl)glutathione + H2O = a 2-hydroxy carboxylate + glutathione + H+.

Genes annotated directly (1):
- GLO2 (hydroxyacylglutathione hydrolase): enables, IEA

Identifier: GO:0004416
Parent terms: is a thiolester hydrolase activity
